microRNA set: CA13
Species: Homo sapiens
Database: miEAA, miRTarBase mature

microRNAs (5):
- hsa-miR-192-5p
- hsa-miR-9-5p
- hsa-miR-19b-3p
- hsa-miR-18a-5p
- hsa-miR-374b-5p
